Organism: Caenorhabditis elegans
Source: WormEnrichr library GO Biological Process 2018
Set type: genes annotated to a Gene Ontology biological process

Genes (32):
acl-6, acl-7, acly-1, acly-2, acs-2, C17C3.1, C17C3.3, C31H5.6, C37H5.13, cpt-1, cpt-3, cpt-4, cpt-5, cpt-6, cyp-33E2, D2021.4, daf-22, dhs-28, F25E2.3, fat-7, fath-1, K05B2.4, lpin-1, mcat-1, mecr-1,
mecr-2, paqr-1, pod-2, T05E7.1, W03D8.8, W03F9.4, Y87G2A.2

Set: fatty acid metabolic process (GO:0006631)
